Set: organic acid:sodium symporter activity (GO:0005343)
Species: Drosophila melanogaster
Database: FlyEnrichr library GO Molecular Function 2018
Set type: genes annotated to a Gene Ontology molecular function

Genes (9):
- Ntl (Neurotransmitter transporter-like)
- GlyT (Glycine transporter)
- List (Lithium-inducible SLC6 transporter)
- CG1698 (uncharacterized protein)
- Eaat2 (Excitatory amino acid transporter 2)
- CG15279 (uncharacterized protein)
- NAAT1 (Nutrient Amino Acid Transporter 1)
- CG4476 (uncharacterized protein)
- CG8850 (uncharacterized protein)
